Organism: Macaca mulatta
Source: Gene Ontology annotations
Aspect: molecular function
Evidence codes: IEA electronic annotation

Genes annotated directly (2):
- PADI2: enables, IEA
- PADI4: enables, IEA

GO term: histone H3R26 arginine deiminase activity
Catalysis of the reaction: H2O + histone H3 L-arginyl (position 26)= histone H3 L-citrullyl (position 26) + NH4+, resulting in histone H3 citrullination at position 26.
Identifier: GO:0140798
Synonyms: H3-R26 citrullination; histone H3-R26 arginine deiminase activity; histone-arginine deiminase activity (H3-R26 specific)
Parent terms: is a histone H3 arginine deiminase activity
